Pathway: L-cysteine degradation II
Species: Homo sapiens
Database: HumanCyc, ConsensusPathDB

Genes (2):
MPST, GOT1
